Compound: Trierucate
Species: Homo sapiens
Database: DSigDB
Evidence: text mining of abstracts

Genes named with it (1):
- ABCD1 (ATP binding cassette subfamily D member 1): PMID 24489110, 21399389, 21399389, 21399389, 21399389, 20626746
